GO term: mismatch repair complex
Species: Arabidopsis thaliana
Database: Gene Ontology annotations
Description: Any complex formed of proteins that act in mismatch repair.
Identifier: GO:0032300
Parent terms: is a protein-containing complex; part of intracellular anatomical structure
Child terms with annotated genes: MutSalpha complex (2); MutLalpha complex (2)
Aspect: cellular component
Evidence codes: IBA biological aspect of ancestor; IEA electronic annotation

Genes annotated directly (3):
- MLH1 (MUTL-homologue 1): part of, IEA
- MLH3 (MUTL protein homolog 3): part of, IEA; IBA
- PMS1 (DNA mismatch repair protein): part of, IEA

Further genes annotated to more specific terms (2):
MSH2, MSH7
